Signature: Ovarian_Baranova06_907genes_SertoliLeydig
Species: Homo sapiens
Database: GeneSigDB
Description: Supplementary Table 1. list of 907 genes representing Sertoli Leydig ovarian tumor signature 
Tissue: Ovarian
Study organism: Human
Platform: Custom cDNA Array
Source paper: PMID 17177833, SuppTable11

Genes (845):
OAZ1, TNFSF13, SLC12A8, TARDBP, NEU1, MAPK14, PCYOX1, BMP4, APEX1, ZC3H6, SRP68, TIA1, SERPINA6, CEP43, SLC13A4, KLRB1, RPS14, PRKAA1, MGST1, DHX8, MAP3K3, QKI, CAPZB, MCAM, COX7A2L,
ATP11B, TRAK2, AFF4, SH3GLB1, OSGEP, BDH2, DVL3, SLC6A2, PCOLCE, ZCCHC17, RPL5, CPSF2, STX5, HDHD5, GUK1, STK24, BGN, PIGK, LMAN1, STRADA, MBNL3, PABPC4, MAP1A, ZNF496, HDAC1,
HYAL1, PPA1, APOB, HAPLN1, TUBA3D, NDUFS1, SMARCD3, RPL10, LYRM2, HERPUD1, ANTXR1, VIM, HLA-DQA1, MEOX1, LIPI, PSMA7, ASAH1, CD34, UBE2I, FGL1, ANXA5, NMI, PEX11A, ID3, KCNMB3,
MAOA, NCR3, GOLM1, HINT2, GNB2, M6PR, EPB41L2, TCF7L2, PPP2R3A, TPD52L2, SURF4, A2M, LTA4H, PHKG2, FTCD, PARD3B, AC012621.2, PRMT2, KRTAP13-2, ANP32E, ZBED5, BRCA1, ERCC1, ME3, ATR,
RPN1, PLIN2, EGR3, SRGN, NFKBIA, HPS4, ENG, OR2B6, REV1, H1-0, SLMAP, CASR, POPDC3, HNRNPH3, TCEA2, EPS8L3, NBPF14, PICALM, ELAC1, PPP1R12A, KRT18, KLK13, RAPGEF5, ZNF451, FYRD1,
RALB, ATP5F1E, SNRK, KRT8, RPL28, SHC1, CASP9, SCYL3, LEPR, SIPA1, HCFC1, ACTA2, KYAT3, LGALS13, CHML, PA2G4, ANXA10, DLGAP2, EIF1AY, MAN1A1, DNAJB6, CS, AKR1C1, GAN, AFP,
TM4SF5, DYNLL1, ARPC4, AGXT, SENP8, RPL19, PPP1R11, ABR, GNAL, POM121, RPL27A, PRMT7, NKX3-1, AK3, COQ8B, GNAI1, PDPN, IL32, CEACAM5, MPP7, DSC2, ARHGEF7, PPM1D, SRSF11, BNIP2,
THBD, PFKP, PFN1, BBS4, WNK1, IREB2, SLC27A5, OSBPL8, RBFOX2, PIPOX, PSMB6, GPR137B, CD2AP, USP9X, TCERG1, SCAMP2, ID4, ATP5PF, MLXIP, PPP1CC, PKP1, CELF3, TYK2, SLC27A3, RPS6KA3,
INSIG1, CSK, ILF3, SESN3, AGT, C3AR1, HSPA8, NKG7, MT1B, ZNF594, LMO4, GATA6, PLEKHA2, CST3, F10, HFE, SERPING1, ATP1B1, CYGB, SERP1, PHF3, GPD2, AGAP3, CDC6, KYNU,
RNF13, ZC3HAV1, ZNF564, RCN1, CYP19A1, CHL1, IGFBP1, OGN, SELENOW, ASAP1, SLC43A1, MT1M, KCNJ10, METTL1, LRRC8A, STK16, CORO2B, FOXD3, PSME2, ARHGAP5, PCBP2, OSTF1, DECR1, CFP, CTNNA1,
MLF1, TLE2, HSP90B1, MLXIPL, EEA1, MT1G, NUCLEOLIN, KRT74, LDHA, TOMM20, CPB2, RBBP6, PODXL, SELENON, PCBP1, ACTR1A, OR51E2, SEC22C, MKRN2, LIFR, MID1, RAB31, ANXA11, FEZ2, USP14,
SPINT2, PLK2, TPR, LBR, CANX, MANBAL, SRP54, TTLL4, LANCL1, PAQR3, NUP153, ISCA1, PAK4, ZFAND3, ZNF589, PHLPP1, YES1, THAP12, GEMIN4, CCNA2, MYLK, MRPS6, PELO, HNRNPU, SRPRA,
COQ8A, ANKRD17, DPM1, UCHL3, THBS2, USP3, MTHFD1L, AP1G1, FXYD1, DSCR4, WBP2, ALDOA, PPP2CA, RHOB, ARHGAP8, SPAST, TIAM1, TAF6L, IFNAR1, CEBPZ, RCOR1, UBA2, RPS24, MATN2, RALY,
RPS6, ACTR6, ARPP21, SYNJ2, PDLIM5, CFLAR, ZNF20, CYP2R1, SAP18, TSPYL4, ASS1, BIRC2, ENPP1, HERC3, FARSA, PF4, HMGCS1, WWTR1, PSMB2, ALDH5A1, RBPMS, REG1A, GDF15, SSPN, ITPR1,
GNG10, RTN3, CHRFAM7A, KDELR2, MAFG, PDE4B, UBE2E1, LSM5, RBM27, LRPPRC, OMG, ZBTB20, RBP1, MDM2, COL4A2, SMG1, WAC, GPR55, VPS11, B2M, PPM1A, ZWINT, MKNK1, ANXA4, BCL11B,
ABCC2, ZNF528, TDP1, ACLY, SYNCRIP, HLA-DMA, PLEKHF1, SIAH1, CTNNB1, ATP6V1B2, LIMS1, PIAS1, TTC1, SSBP2, RCN2, UBE2A, IDH2, STAT4, RGS10, PDE9A, SRSF1, TMSB4X, UHMK1, SNRPA1, VRK1,
ZNF30, GGH, OCA2, ARHGAP21, IRF9, CABP5, ASGR2, HEXB, RAP1B, PCSK5, SNTB1, ZNF345, LETM1, PUF60, KLRK1, PHKA1, CD14, ZNF189, SRR, PPIG, PTPRN, BTN3A1, ANKRD12, ERO1A, HDAC2,
APLP2, IQGAP1, ATP11A, AFDN, PTPN2, PRKAR1A, ARF6, SGCB, ATP2B4, ARNT, POFUT4, DSP, STAT1, CYBRD1, MGP, SHMT1, SMC5, USP30, MCF2, ZCCHC10, NONO, GTF2E2, LST1, CTNNBIP1, DEAF1,
IL22RA1, UBFD1, FGA, PTGS1, CD99L2, CD47, TAF15, FDFT1, ZSCAN9, ENSA, GART, HNRNPH1, SLC23A2, KANK1, KCTD10, POLE3, DZIP3, SMARCE1, FN1, AKT1, STX17, RPA2, CRYZL1, HAAO, BTF3L4,
NOS2, EFNB3, PUM1, TP53BP1, WNK3, MYB, ANAPC7, ABCC3, PRPF40A, CDK6, UBE3A, AOC3, GLUD1, ITPR3, CDK12, PHB1, CYB561D2, PAK2, UBE2J1, NUDT4, EML4, CLEC2B, STX11, MTF2, MYCNOS,
IKBKE, NHERF1, ALDH9A1, ARIH2, CD164, CNN2, ACSL3, SERPINE1, MBNL2, RHOA, GOLGA2, HIRIP3, PLA2R1, TYROBP, HNRNPC, ACTN3, MDM4, KBTBD6, CLDN7, CXCL10, CREB3L2, PSPH, PABPC5, VAT1, ACTN1,
APOH, GFI1, ENOPH1, HYAL2, CERT1, HIRA, GLO1, RAB6A, IGF2, POSTN, CFDP1, PLCG1, PLAC1, ZFYVE19, UBE2T, GPC3, TRIM24, ZDHHC18, PEA15, TBC1D4, EIF3G, GMFB, ELF3, ARID4A, KPNA6,
ZMYND8, MYO10, SCD, GPX2, MTUS1, THRAP3, GOSR1, CORO1C, LITAF, HOXB7, UBQLN1, RPL29, MYL12B, MAN2B2, PES1, WTAP, PRPF31, CDH1, ZNF207, CNPY2, CDC42, ZNF124, ALDH4A1, SIRT4, MARCHF7,
TM9SF4, PPIF, DROSHA, PTPRCAP, SLC25A5, DKK3, KPNA3, SAT1, ACP5, MOSPD1, SCARB2, APOA1, SLC8B1, GUCY1A2, PLA2G1B, SERPINA1, ITIH2, EGLN1, TGFBI, TMEM185A, CRTC3, KIF11, KLK11, HSPA1L, ATP6V1C2,
XIAP, RBM17, MTA1, MRC2, POLR2E, YME1L1, GATA3, ZNF616, COL1A2, TNFRSF10B, IL15RA, CAPZA1, HLA-DPB1, AURKB, SERPINA5, MUC5B, NRXN3, GSPT2, DHTKD1, ZNF33A, FHL1, TUBG2, PRPS2, SSR1, PDCD5,
INPP4A, TMCO6, TRO, PIGF, PSMD11, ADAMTS1, ZFPM2, EWSR1, FASN, PEX2, RDH11, ARHGAP35, KRT1, H2AC6, PAPOLA, MYLIP, CAMK2N1, TRIP12, CD36, AARS1, TACC1, FOSL2, PRKX, RSF1, USP16,
CCS, TPTE, CETN2, SESN1, SNCG, SEMA3C, PBX1, HMGB2, CSNK1G1, MMP2, IFNGR1, MYC, PARD6B, PCDH7, MPHOSPH8, TM4SF1, KCTD4, HNRNPDL, PXK, ARHGEF1, SNX1, AKR1C3, CRYAA, GAB1, ZNF155,
RPL23, RAB1A, ANKRD6, GFPT1, EEF1D, EPS8L2, MTPN, PPP2R5A, RELA, G3BP2, SCFD1, ATP5ME, PSMC4, NDUFAF1, ADCY3, MED13, BIRC3, FAM3A, NRCAM, IGF2R, TK2, EEF1E1, RAF1, AUTS2, SURF2,
CTDSP2, TCF12, NDUFA2, PDE4C, CTSA, SLC35D2, TBL1X, EFEMP1, MT1F, YWHAE, SCN8A, UBE2C, RAB18, DGCR2, ZDHHC21, ATP1B4, CACNA1I, LPAR1, HPGD, KPNB1, RPL11, PAFAH1B2, CCT8, P4HA1, CERS2,
DNHD1, ABL1, NUCB2, APP, OVGP1, RAP1A, RCC2, YWHAZ, C1RL, MRPS25, SLCO2A1, ACIN1, TGFBR2, HADHA, MTIF3, RAB37, SPTA1, TAF9, ARFGEF2, SUMF1, CUL5, PDIA4, CNGB1, ITIH3, MYH8,
RAD1, NFIL3, SNAP29, ZNF177, PAIP1, NFATC4, SUB1, GPC6, CUL1, PHF7, CBX3, XPR1, HMGN2, UGCG, CUL4A, KRT7, ITGA2, AADAC, IKZF4, PCGF5, PIGM, ANKS1A, SLC71A1, APOM, ADAMTS7,
ASXL2, CD79B, SBNO1, ZZZ3, NEDD4L, STEAP1, ZC3H14, RPL31, HNRNPA2B1, PSMD12, ANXA1, EIF2B1, ZZEF1, TLE4, UBE2B, ABHD4, MLLT6, MAT2B, RARG, UBE2D3, GSK3B, APOC2, NAV1, ARFGEF1, TULP4,
SNAPC5, RAB2A, RHPN2, HLA-DQB1, SLC38A1, PRUNE1, ADORA1, USP7, TRIM27, PSMB7, PWP1, ATP5MC3, ZNF845, F5, ZMYND11, SCAMP1, GRPEL2, CBX5, IGFBP3, SPRYD4, CSNK1D, COL4A6, INPP5E, MX1, GLRX,
C5orf58, NCF4, KHSRP, COPA, SLC10A1, AHCTF1, GRHL1, ACOX1, RANBP17, APBB1IP, PITPNB, GAS2, PPP1R12B, CTDP1, ZNF532, IFI6, MMUT, SNAP91, VPS26A, UBE2E2
